Organism: Homo sapiens
Source: MSigDB 2026.2.Hs, GO biological process

Members (87):
- ADAM17 (ADAM metallopeptidase domain 17)
- ADAM8 (ADAM metallopeptidase domain 8)
- AKT1 (AKT serine/threonine kinase 1)
- ANXA1 (annexin A1)
- ARG2 (arginase 2)
- AURKB (aurora kinase B)
- AXL (AXL receptor tyrosine kinase)
- BAX (BCL2 associated X, apoptosis regulator)
- BBC3 (BCL2 binding component 3)
- BCL10 (BCL10 immune signaling adaptor)
- BCL6 (BCL6 transcription repressor)
- BIRC7 (baculoviral IAP repeat containing 7)
- BMP4 (bone morphogenetic protein 4)
- BTK (Bruton tyrosine kinase)
- CASP3 (caspase 3)
- CASP7 (caspase 7)
- CASP9 (caspase 9)
- CCL19 (C-C motif chemokine ligand 19)
- CCL21 (C-C motif chemokine ligand 21)
- CCL5 (C-C motif chemokine ligand 5)
- CCR5 (C-C motif chemokine receptor 5)
- CCR7 (C-C motif chemokine receptor 7)
- CD274 (CD274 molecule)
- CD3G (CD3 gamma subunit of T-cell receptor complex)
- CD74 (CD74 molecule)
- CDKN2A (cyclin dependent kinase inhibitor 2A)
- CLC (Charcot-Leyden crystal galectin)
- CTSL (cathepsin L)
- CXCL12 (C-X-C motif chemokine ligand 12)
- EBF4 (EBF transcription factor 4)
- FADD (Fas associated via death domain)
- FAS (Fas cell surface death receptor)
- FASLG (Fas ligand)
- FCAR (Fc alpha receptor)
- FNIP1 (folliculin interacting protein 1)
- FOXP1 (forkhead box P1)
- GAS6 (growth arrest specific 6)
- GHSR (growth hormone secretagogue receptor)
- GLI3 (GLI family zinc finger 3)
- HCAR2 (hydroxycarboxylic acid receptor 2)
- HCLS1 (hematopoietic cell-specific Lyn substrate 1)
- IDO1 (indoleamine 2,3-dioxygenase 1)
- IL10 (interleukin 10)
- IL2 (interleukin 2)
- IL6 (interleukin 6)
- IRF3 (interferon regulatory factor 3)
- IRF7 (interferon regulatory factor 7)
- IRS2 (insulin receptor substrate 2)
- JAK3 (Janus kinase 3)
- LGALS16 (galectin 16)
- LGALS3 (galectin 3)
- LGALS9 (galectin 9)
- LGALS9B (galectin 9B)
- LGALS9C (galectin 9C)
- LILRB1 (leukocyte immunoglobulin like receptor B1)
- LMBR1L (limb development membrane protein 1 like)
- LYN (LYN proto-oncogene, Src family tyrosine kinase)
- MEF2C (myocyte enhancer factor 2C)
- MERTK (MER proto-oncogene, tyrosine kinase)
- MIF (macrophage migration inhibitory factor)
- MIR34A (microRNA 34a)
- MIRLET7B (microRNA let-7b)
- NFKBIZ (NFKB inhibitor zeta)
- NOC2L (NOC2 like nucleolar associated transcriptional repressor)
- NOD2 (nucleotide binding oligomerization domain containing 2)
- ORMDL3 (ORMDL sphingolipid biosynthesis regulator 3)
- PERP (p53 apoptosis effector related to PMP22)
- PIK3CB (phosphatidylinositol-4,5-bisphosphate 3-kinase catalytic subunit beta)
- PIK3CD (phosphatidylinositol-4,5-bisphosphate 3-kinase catalytic subunit delta)
- PIP (prolactin induced protein)
- PLEKHO2 (pleckstrin homology domain containing O2)
- PRELID1 (PRELI domain containing 1)
- PRKCQ (protein kinase C theta)
- PRKD2 (protein kinase D2)
- PTCRA (pre T cell antigen receptor alpha)
- RAPGEF2 (Rap guanine nucleotide exchange factor 2)
- RIPK1 (receptor interacting serine/threonine kinase 1)
- RIPK3 (receptor interacting serine/threonine kinase 3)
- RORC (RAR related orphan receptor C)
- SELENOS (selenoprotein S)
- SIRT1 (sirtuin 1)
- SIVA1 (SIVA1 apoptosis inducing factor)
- ST3GAL1 (ST3 beta-galactoside alpha-2,3-sialyltransferase 1)
- TNFRSF21 (TNF receptor superfamily member 21)
- TP53 (tumor protein p53)
- TSC22D3 (TSC22 domain family member 3)
- ZC3H8 (zinc finger CCCH-type containing 8)

Gene list: GOBP_LEUKOCYTE_APOPTOTIC_PROCESS
leukocyte apoptotic process
Exact source: GO:0071887
